# positive regulation of microtubule nucleation

Organism: Saccharomyces cerevisiae S288C
Source: Gene Ontology annotations
Aspect: biological process
Evidence codes: IMP mutant phenotype

Any process that increases the rate, frequency or extent of microtubule nucleation. Microtubule nucleation is the 'de novo' formation of a microtubule, in which tubulin heterodimers form metastable oligomeric aggregates, some of which go on to support formation of a complete microtubule. Microtubule nucleation usually occurs from a specific site within a cell.

Genes annotated directly (1):
- SPC110 (Spc110p): involved in, IMP PMID:24842996

Identifier: GO:0090063
Parent terms: is a regulation of microtubule nucleation; is a positive regulation of microtubule polymerization
Regulates: positively regulates microtubule nucleation
